Organism: Homo sapiens
Source: Enrichr library Rare Diseases AutoRIF ARCHS4 Predictions
Set type: genes associated with a disease
Resource: https://amp.pharm.mssm.edu/geneshot/

Genes (200):
SMAP2, ZC3H12A, MSC, TRIM25, STAB1, ARHGEF11, HCLS1, NFKB2, ARHGEF2, OGFRL1, ELL, WAS, RNF19B, NOD2, CTSB, CYBB, IFNGR2, STX11, CCR1, TNFRSF1B, TRAF1, PIK3AP1, SIRPA, ADORA2A, MPEG1,
CD274, TPP1, NFKB1, STAT6, SLC15A3, LGALS9, RAB5C, TLR4, SLC43A2, LCP2, MGAT1, C1QC, IRF1, TYROBP, GRN, GAA, THEMIS2, SPHK1, ADA2, TNFRSF14, PLEKHM2, LYN, SECTM1, PIM3, PPM1M,
RPS6KA1, RIN3, FOSL2, EHBP1L1, AOAH, LITAF, FMNL1, TNFAIP2, CD163, IL17RA, NCF2, LILRB1, TAP1, IFI30, ITGAX, TYMP, MX2, ARRB2, AMPD3, TMBIM1, CD14, PIK3R5, RELB, C5AR1, RAPGEF1,
LILRB4, MAN2B1, IL10RA, ARHGAP30, STK40, CD68, RASSF5, NFKBIE, PFKFB3, LAPTM5, ACSL1, MYO1G, PLAUR, CLCN7, BCL3, PILRA, RAB35, PLCB2, TLR2, USF2, GRINA, CTSD, CHMP4B, HLA-A, RAB7B,
ARHGAP31, GMIP, MAPKAPK2, OGFR, PSAP, LRP10, DHX58, ADGRE2, TMEM127, SLAMF7, CYTH4, ABCD1, HCK, DENND5A, LILRB3, ARAP1, KLF13, ZNF710, NADK, APOBR, HLA-B, CSF1R, WDR81, MMP19, TFE3,
VAV1, TEP1, UNC93B1, TCIRG1, SIGLEC1, IRF5, FGR, PRKCD, GRAMD1A, PARP12, TLR8, ICAM1, AP5B1, IL1RN, SQOR, NINJ1, TBC1D2B, ANXA11, PLEKHO2, TNIP1, CTSS, SH3BP1, VASP, PNPLA6, MOB3C,
SBNO2, C3AR1, PARP10, LAMP1, HLA-E, GPR84, LILRB2, AQP9, PPP1R18, GAK, TICAM1, SRC, CYTH1, ADAM8, EMILIN2, CTSZ, ZNFX1, NUCB1, OSCAR, SPI1, ELF4, TGFB1, CCR5, CD4, FURIN,
EFHD2, C1QA, CHST11, SOCS3, MYO9B, CEBPB, EHD1, SUN2, METRNL, TYK2, NLRC5, RHOG, SIGLEC9, MAP2K3, MVP, GNAI2, FCGRT, CCRL2, ARHGAP27, HELZ2, PLEKHO1, TLN1, NPL, TOM1, GBP2

Gene list: Pediatric multiple sclerosis
